Organism: Caenorhabditis elegans
Source: WormEnrichr library GO Biological Process GeneRIF Predicted zscore
Set type: genes predicted for the term from their co-expression with genes already linked to it

Genes (200):
aat-3 adr-1 afd-1 ain-2 alg-2 ama-1 ani-1 arrd-4 asd-1 atg-2 attf-2 baz-2 bet-1 bet-2 bltp-2 C01G6.3 C06B8.7 C35E7.5 C52B9.8 cam-1 capg-1 cbp-1 ccar-1 ccr-4 cdc-25.2
cdh-4 cdl-1 cec-5 cec-8 ced-11 cfz-2 chd-3 chd-7 chdp-1 cht-1 citk-1 cls-3 cnk-1 cnt-2 coh-1 cpt-1 crb-1 csk-1 cya-1 daf-1 daf-3 dcp-66 ddr-2 dgn-1 din-1
dip-2 dlg-1 dpy-21 dpy-22 dpy-27 dpy-28 ebax-1 efn-4 egl-27 elks-1 elt-1 emb-5 epg-7 eya-1 F08G2.7 F31A3.5 F33H2.3 F44F1.6 F46H5.4 F52G3.1 F53B3.5 fbxc-51 fust-1 fzr-1 gck-4
gei-4 gei-6 gei-8 gpb-1 grdn-1 hcp-6 hda-1 hlh-2 hmr-1 hrpa-1 hrpr-1 hrpu-1 igcm-3 inx-3 jmjd-2 K10C3.4 lam-2 ldb-1 let-418 let-526 let-711 lin-13 lin-15B lin-36 lin-66
lron-11 mab-20 magi-1 mbk-1 mcd-1 mcm-7 mec-8 mep-1 mig-38 mtm-3 myrf-2 nono-1 nosr-1 nrd-1 nrde-3 nsy-1 nurf-1 pat-3 pbrm-1 pis-1 pkn-1 plx-1 pop-1 ppm-1.D pqe-1
pqn-15 pqn-20 pqn-41 pqn-59 pqn-65 pqn-80 pqn-87 prp-8 ptp-3 pygo-1 R04E5.8 rga-4 rga-9 rho-1 sam-10 sax-3 scd-1 sdc-1 sdc-3 sdn-1 sea-2 sec-16A.2 set-16 set-26 sex-1
sftb-1 sli-1 sma-9 smc-3 smk-1 snrp-200 sop-2 sop-3 sor-1 spat-3 spc-1 src-1 ssl-1 sup-26 sur-2 swsn-1 swsn-3 swsn-4 swsn-7 T09B4.5 T26C12.3 taf-3 tam-1 ten-1 tlk-1
tmem-131 top-2 tres-1 tsct-2 unc-33 unc-34 unc-40 unc-51 unc-84 vab-1 vab-15 wnk-1 xpo-1 Y39G10AR.11 Y49A10A.2 Y50D7A.8 Y67H2A.10 Y75B8A.6 Y75B8A.8 Y77E11A.7 Y79H2A.3 ZK1053.4 zoo-1 ztf-11 ztf-6

Set: transcription from RNA polymerase II promoter (GO:0006366)
